positive regulation of exit from mitosis
Canis lupus familiaris, Gene Ontology annotations

Any process that activates or increases the rate of progression from anaphase/telophase (high mitotic CDK activity) to G1 (low mitotic CDK activity).

Identifier: GO:0031536
Synonyms: up regulation of exit from mitosis; up-regulation of exit from mitosis; upregulation of exit from mitosis
Parent terms: is a regulation of exit from mitosis; is a positive regulation of mitotic cell cycle phase transition
Regulates: positively regulates exit from mitosis
Aspect: biological process
Evidence codes: IEA electronic annotation; ISS sequence or structural similarity

Genes annotated directly (2):
- BIRC5 (baculoviral IAP repeat containing 5): involved in, ISS
- CDCA5 (cell division cycle associated 5): involved in, IEA
